Alpha 1-antitrypsin deficiency
Homo sapiens, Enrichr library Jensen DISEASES

Set type: genes associated with a disease
Resource: http://diseases.jensenlab.org/

Genes (9):
- CDIPT (CDP-diacylglycerol--inositol 3-phosphatidyltransferase)
- ELANE (elastase, neutrophil expressed)
- PIGZ (phosphatidylinositol glycan anchor biosynthesis class Z (Gwada blood group))
- PIM1 (Pim-1 proto-oncogene, serine/threonine kinase)
- SERPINA1 (serpin family A member 1)
- SERPINA3 (serpin family A member 3)
- SERPINB1 (serpin family B member 1)
- SOWAHB (sosondowah ankyrin repeat domain family member B)
- TMBIM4 (transmembrane BAX inhibitor motif containing 4)
